Organism: Homo sapiens
Source: Harmonizome dataset Reactome Pathways 2024
Set type: pathway
Association: protein-pathway associations from curated pathways
Measurement: association by literature curation

Genes (16):
- CFL1 (cofilin 1)
- FES (FES proto-oncogene, tyrosine kinase)
- FYN (FYN proto-oncogene, Src family tyrosine kinase)
- HSP90AA1 (heat shock protein 90 alpha family class A member 1)
- HSP90AB1 (heat shock protein 90 alpha family class B member 1)
- LIMK1 (LIM domain kinase 1)
- NRP1 (neuropilin 1)
- PAK1 (p21 (RAC1) activated kinase 1)
- PAK2 (p21 (RAC1) activated kinase 2)
- PAK3 (p21 (RAC1) activated kinase 3)
- PLXNA1 (plexin A1)
- PLXNA2 (plexin A2)
- PLXNA3 (plexin A3)
- PLXNA4 (plexin A4)
- RAC1 (Rac family small GTPase 1)
- SEMA3A (semaphorin 3A)

Gene list: Sema3A PAK dependent Axon repulsion
Link: https://reactome.org/PathwayBrowser/#/R-HSA-399954
